Organism: Homo sapiens
Source: miEAA, GO Annotations indirect mature

microRNAs (312):
hsa-let-7c-5p hsa-miR-100-5p hsa-miR-101-3p hsa-miR-106a-5p hsa-miR-106b-5p hsa-miR-10b-5p hsa-miR-1207-5p hsa-miR-1225-3p hsa-miR-1228-3p hsa-miR-1229-3p hsa-miR-1229-5p hsa-miR-1231 hsa-miR-1233-5p hsa-miR-1236-3p hsa-miR-124-3p hsa-miR-1247-3p hsa-miR-1249-5p hsa-miR-125a-5p hsa-miR-125b-1-3p hsa-miR-125b-5p hsa-miR-1261 hsa-miR-1263 hsa-miR-1264 hsa-miR-1273h-5p hsa-miR-1285-3p
hsa-miR-1296-3p hsa-miR-1303 hsa-miR-1306-5p hsa-miR-130a-3p hsa-miR-130b-3p hsa-miR-1321 hsa-miR-135b-3p hsa-miR-139-5p hsa-miR-140-3p hsa-miR-143-5p hsa-miR-1470 hsa-miR-149-3p hsa-miR-149-5p hsa-miR-150-3p hsa-miR-150-5p hsa-miR-151a-5p hsa-miR-155-3p hsa-miR-155-5p hsa-miR-15a-5p hsa-miR-15b-5p hsa-miR-16-5p hsa-miR-17-5p hsa-miR-182-5p hsa-miR-1827 hsa-miR-185-3p
hsa-miR-185-5p hsa-miR-186-5p hsa-miR-18a-5p hsa-miR-1909-3p hsa-miR-1910-3p hsa-miR-193b-3p hsa-miR-194-3p hsa-miR-197-5p hsa-miR-1972 hsa-miR-19a-3p hsa-miR-19b-3p hsa-miR-200a-3p hsa-miR-200b-3p hsa-miR-200c-3p hsa-miR-203a-3p hsa-miR-20a-5p hsa-miR-21-5p hsa-miR-2110 hsa-miR-2114-3p hsa-miR-214-3p hsa-miR-214-5p hsa-miR-216b-5p hsa-miR-221-3p hsa-miR-222-3p hsa-miR-223-3p
hsa-miR-2276-5p hsa-miR-24-3p hsa-miR-25-3p hsa-miR-2681-5p hsa-miR-26a-1-3p hsa-miR-26b-5p hsa-miR-27a-3p hsa-miR-28-3p hsa-miR-28-5p hsa-miR-298 hsa-miR-29c-3p hsa-miR-300 hsa-miR-301a-3p hsa-miR-301b-3p hsa-miR-3065-5p hsa-miR-30a-5p hsa-miR-30b-3p hsa-miR-30b-5p hsa-miR-30c-1-3p hsa-miR-30c-2-3p hsa-miR-30c-5p hsa-miR-30d-5p hsa-miR-30e-5p hsa-miR-3122 hsa-miR-3125
hsa-miR-3132 hsa-miR-3134 hsa-miR-3139 hsa-miR-3140-3p hsa-miR-3154 hsa-miR-3160-3p hsa-miR-3161 hsa-miR-3162-3p hsa-miR-3165 hsa-miR-3174 hsa-miR-3178 hsa-miR-320a-3p hsa-miR-324-5p hsa-miR-330-3p hsa-miR-335-3p hsa-miR-33a-5p hsa-miR-340-5p hsa-miR-342-3p hsa-miR-346 hsa-miR-34a-5p hsa-miR-3529-3p hsa-miR-3612 hsa-miR-3620-3p hsa-miR-3663-5p hsa-miR-3666
hsa-miR-3686 hsa-miR-3688-5p hsa-miR-3689a-3p hsa-miR-3689b-3p hsa-miR-3689c hsa-miR-3691-3p hsa-miR-373-3p hsa-miR-374c-5p hsa-miR-375-3p hsa-miR-377-3p hsa-miR-383-3p hsa-miR-3913-5p hsa-miR-3916 hsa-miR-3919 hsa-miR-3920 hsa-miR-4270 hsa-miR-4271 hsa-miR-4276 hsa-miR-4278 hsa-miR-4286 hsa-miR-4288 hsa-miR-429 hsa-miR-4295 hsa-miR-4300 hsa-miR-4306
hsa-miR-4328 hsa-miR-4434 hsa-miR-4436a hsa-miR-4441 hsa-miR-4455 hsa-miR-4473 hsa-miR-4480 hsa-miR-4487 hsa-miR-450a-1-3p hsa-miR-4510 hsa-miR-4516 hsa-miR-4531 hsa-miR-4534 hsa-miR-454-3p hsa-miR-455-3p hsa-miR-4644 hsa-miR-4650-5p hsa-miR-4651 hsa-miR-4668-5p hsa-miR-4671-3p hsa-miR-4675 hsa-miR-4682 hsa-miR-4697-3p hsa-miR-4707-3p hsa-miR-4716-3p
hsa-miR-4717-5p hsa-miR-4720-3p hsa-miR-4723-5p hsa-miR-4724-5p hsa-miR-4725-3p hsa-miR-4728-5p hsa-miR-4731-5p hsa-miR-4736 hsa-miR-4738-3p hsa-miR-4739 hsa-miR-4741 hsa-miR-4743-5p hsa-miR-4756-5p hsa-miR-4763-3p hsa-miR-4783-5p hsa-miR-4795-5p hsa-miR-4797-5p hsa-miR-4804-3p hsa-miR-484 hsa-miR-485-5p hsa-miR-491-5p hsa-miR-495-5p hsa-miR-5000-3p hsa-miR-5003-5p hsa-miR-5004-5p
hsa-miR-504-5p hsa-miR-505-5p hsa-miR-513b-3p hsa-miR-518c-3p hsa-miR-5193 hsa-miR-5196-3p hsa-miR-5197-5p hsa-miR-519a-3p hsa-miR-5587-3p hsa-miR-5591-5p hsa-miR-5693 hsa-miR-5698 hsa-miR-5702 hsa-miR-5703 hsa-miR-574-5p hsa-miR-591 hsa-miR-599 hsa-miR-605-5p hsa-miR-6077 hsa-miR-608 hsa-miR-612 hsa-miR-6127 hsa-miR-6129 hsa-miR-6130 hsa-miR-6133
hsa-miR-615-5p hsa-miR-622 hsa-miR-632 hsa-miR-633 hsa-miR-638 hsa-miR-642b-5p hsa-miR-6499-3p hsa-miR-650 hsa-miR-6511a-5p hsa-miR-6512-3p hsa-miR-6513-5p hsa-miR-6516-5p hsa-miR-655-3p hsa-miR-660-3p hsa-miR-663a hsa-miR-6720-5p hsa-miR-6722-3p hsa-miR-6726-5p hsa-miR-6731-5p hsa-miR-6732-5p hsa-miR-6749-3p hsa-miR-6751-5p hsa-miR-6752-5p hsa-miR-6754-5p hsa-miR-6756-5p
hsa-miR-6760-5p hsa-miR-6764-3p hsa-miR-6766-5p hsa-miR-6770-5p hsa-miR-6778-5p hsa-miR-6779-5p hsa-miR-6780a-5p hsa-miR-6780b-5p hsa-miR-6785-5p hsa-miR-6788-5p hsa-miR-6794-5p hsa-miR-6795-3p hsa-miR-6797-5p hsa-miR-6799-5p hsa-miR-6803-5p hsa-miR-6805-5p hsa-miR-6823-3p hsa-miR-6824-3p hsa-miR-6825-5p hsa-miR-6826-3p hsa-miR-6835-5p hsa-miR-6842-5p hsa-miR-6846-5p hsa-miR-6848-5p hsa-miR-6849-3p
hsa-miR-6859-5p hsa-miR-6861-5p hsa-miR-6866-5p hsa-miR-6867-5p hsa-miR-6869-5p hsa-miR-6870-5p hsa-miR-6871-5p hsa-miR-6880-5p hsa-miR-6882-5p hsa-miR-6883-3p hsa-miR-6883-5p hsa-miR-6887-3p hsa-miR-7-5p hsa-miR-708-5p hsa-miR-7106-5p hsa-miR-7110-5p hsa-miR-7111-5p hsa-miR-7150 hsa-miR-7152-3p hsa-miR-7154-3p hsa-miR-7515 hsa-miR-765 hsa-miR-7974 hsa-miR-8071 hsa-miR-8082
hsa-miR-8084 hsa-miR-8085 hsa-miR-8485 hsa-miR-877-5p hsa-miR-887-5p hsa-miR-891a-3p hsa-miR-920 hsa-miR-92a-1-5p hsa-miR-92a-2-5p hsa-miR-93-5p hsa-miR-937-5p hsa-miR-96-5p

microRNA set: general transcription initiation factor binding (GO:0140296)
